GO term: carbohydrate phosphatase activity
Species: Bos taurus
Database: Gene Ontology annotations
Description: Catalysis of the reaction: carbohydrate phosphate + H2O = carbohydrate + phosphate.
Identifier: GO:0019203
Parent terms: is a phosphatase activity
Child terms with annotated genes: sugar-phosphatase activity (10)
Aspect: molecular function
Evidence codes: IEA electronic annotation

Genes annotated directly (1):
- EPM2A (EPM2A glucan phosphatase, laforin): enables, IEA

Further genes annotated to more specific terms (10):
- G6PC2 (glucose-6-phosphatase catalytic subunit 2)
- G6PC3 (glucose-6-phosphatase catalytic subunit 3)
- FBP1 (fructose-bisphosphatase 1)
- PFKFB3 (6-phosphofructo-2-kinase/fructose-2,6-biphosphatase 3)
- IMPA1 (inositol monophosphatase 1)
- G6PC1 (glucose-6-phosphatase catalytic subunit 1)
- PFKFB2 (6-phosphofructo-2-kinase/fructose-2,6-biphosphatase 2)
- FBP2 (fructose-bisphosphatase 2)
- PFKFB1 (6-phosphofructo-2-kinase/fructose-2,6-biphosphatase 1)
- TIGAR (TP53 induced glycolysis regulatory phosphatase)
